# ZNF430 (zinc finger protein 430)

Organism: Homo sapiens
Source: ChEA3 tissue library, brain
Content: genes co-expressed with the factor in samples of this tissue

Co-expressed genes (300):
TOR1AIP2 TMEM236 HCAR1 LDHAL6CP TCF23 RP11-307A17.2 PDE6A EIF4E GABPB2 ARID2 EFCAB3 IKZF3 KCNK6 MMS22L CTC-281F24.3 RP11-153M7.3 GALR1 OLA1P3 F2RL3 NANOG CTCFL TNFRSF9 ALPK1 SHISAL2A HTN3
ZNF665 SLFN12L PAN3 RDH16 CFAP69 HTN1 ZNF286A CA5A KIR3DX1 NXNL2 LINC02898 ZC3H11D PARP15 AEBP2 GGT6 NIBAN3 STRN3 CYSLTR1 ACSM2B DCLRE1C TLK1 DELEC1 OR7D2 DENND2C GTF2IP7
PKD1L2 PRRG4 PTBP2 SAG CYP1A2 MARCKSL1P2 TRIM72 KLRD1 CASP2 CCL28 SH2D3A RP11-749H20.3 NUP107 MDM4 SACK1F PTGIR ADGRF1 PLIN5 NPFFR1 SEC14L6 INTS6 SIGLEC10 BRD8 GUSBP2 TIGD1
LGSN LCLAT1 SREK1 RO60 TRA2A CFAP107 IYD TOGARAM2 CSNK1A1 SLC25A45 NHSL1 THOC2 GSG1 C4orf36 SCIN ADH4 ACSM2A HTRA4 ILF2 HNRNPA1P54 SPATA6L SPN C5AR2 SRSF3 ARHGAP15
RP5-1000K24.2 CTSE TECRL TMEM105 ZNF969P PGBD4 ANKRD10 EPPIN REXO1L1P ZNF793 KLRK1 AKR1B15 AC073065.3 IGHV3-38 CNKSR3 ZNF506 LRRC74B ALG14 HELB CCDC122 TRIM73 PHIP ASB3 ADNP NCMAP
RP4-539M6.18 CRX RP4-659I19.1 IAH1 GADL1 FER1L5 THUMPD1 CHP1 AMD1P4 C4BPB FAM221A LSM12 MCOLN2 CABP4 RP11-386I23.1 RP11-484L7.2 ING3 IL12RB1 ORC6 TMEM212 MEFV ZNF26 ANKLE1 RP11-713P14.1 DNTTIP2
NT5DC4 MRPL42 C6orf132 SLC14A2 MTPAP ITK GTSF1 NBPF14 RP11-286N22.8 KLK15 CTD-2554C21.2 AASS CRACR2A SLC5A5 AC008072.1 SLC5A1 WTAP NUSAP1 CNOT9 AL365202.1 TOB1 USHBP1 SLC47A1 TMEM33 ACKR2
TCAF2 LY9 ZNF566 HERC2P8 HELLS MTF2 HERC2P5 CDKAL1 NUDT19 RP11-568K15.1 H2AZ1 CYB5R5 C2orf69P1 MYLK3 CASP14 SLC22A25 EYS RP1-76C18.1 BARD1 GRM6 LRRC57 ANP32E MRLN RP11-10O17.1 KCNE4
PTPN7 PCBD2 ZNF426 MCM10 FCRL1 RP4-635E18.9 PAFAH1B2 RNF125 AP002962.1 UGT2A1 METTL21EP FAM227A ETNK1 GBP4 AC156455.2 FBXO48 TPH2 TRIM38 KCNE1 TRAPPC2 AL354828.1 SRGAP1 ORC4 KCNMB1 BRCA2
SRGAP2B QTRT2 FCRL2 ZNF626 POU2F3 DYNAP EYA3 TLCD2 EBLN2 C18orf54 ZC3H12D CATSPERB MIER1 SAR1A FANCD2 TMPRSS11BNL SLC30A2 ZNF850 C6orf62 ARF6 UGT1A1 NMNAT1 AICDA CTD-2206N4.4 PTGR2
HSD17B2 SLIRP-OT1 TMEM182 PRPF40A SOX4 ZNF716 SERPINA10 GSDMA MLKL CHP2 THRAP3 REST SET C1orf56 CXADR POTEC SKIDA1 ZBTB8B RAD52 ERO1A C2orf68 AP006285.1 AP006285.2 PCLAF ZNF562
PLA2G4D RGPD5 MTND4P30 ZNF490 BEND2 IGHEP2 FCN1 L2HGDH CCDC125 ZNF570 SLC35A3 ZNF660 RP3-449O17.1 CIROZ PPP1CB PRDM14 PPIP5K2 MCOLN3 ADGRD2 ZNF674 CDKL1 SLC9A4 SPIB MOCS1P1 ARID4A
